Organism: Homo sapiens
Source: miEAA, GO Annotations indirect mature

microRNAs (56):
hsa-miR-1225-3p, hsa-miR-1233-3p, hsa-miR-1236-3p, hsa-miR-124-3p, hsa-miR-1251-3p, hsa-miR-1304-5p, hsa-miR-143-3p, hsa-miR-17-3p, hsa-miR-1909-5p, hsa-miR-1915-3p, hsa-miR-193b-5p, hsa-miR-202-5p, hsa-miR-2276-5p, hsa-miR-2467-5p, hsa-miR-3135b, hsa-miR-3188, hsa-miR-335-5p, hsa-miR-337-3p, hsa-miR-34a-5p, hsa-miR-3611, hsa-miR-3652, hsa-miR-3922-5p, hsa-miR-3975, hsa-miR-412-3p, hsa-miR-4430,
hsa-miR-4469, hsa-miR-4480, hsa-miR-450b-5p, hsa-miR-4709-3p, hsa-miR-4712-3p, hsa-miR-4753-5p, hsa-miR-4770, hsa-miR-485-5p, hsa-miR-518a-5p, hsa-miR-527, hsa-miR-548aw, hsa-miR-561-5p, hsa-miR-6088, hsa-miR-642a-5p, hsa-miR-6499-3p, hsa-miR-6515-3p, hsa-miR-6749-3p, hsa-miR-6754-3p, hsa-miR-676-5p, hsa-miR-6764-5p, hsa-miR-6765-5p, hsa-miR-6807-5p, hsa-miR-6837-3p, hsa-miR-6884-5p, hsa-miR-6892-3p,
hsa-miR-6894-5p, hsa-miR-7154-3p, hsa-miR-765, hsa-miR-766-5p, hsa-miR-877-3p, hsa-miR-943

microRNA set: NLRP1 inflammasome complex (GO:0072558)
